Organism: Mus musculus
Source: Mouse Genome Informatics, Mammalian Phenotype annotations of single-gene genotypes

Genes whose perturbation gives this phenotype (2):
- Gfy (golgi-associated olfactory signaling regulator): Gfy<tm1Yyos>/Gfy<tm1Yyos> PMID:23926254
- Chd7 (chromodomain helicase DNA binding protein 7): Chd7<Gt(S20-7E1)Sor>/Chd7<+> PMID:19279158

Further genes annotated to more specific terms (1):
- Or2b4 (olfactory receptor family 2 subfamily B member 4)

Phenotype: abnormal olfactory epithelium physiology
any functional anomaly in the epithelial cells that line the interior of the nose
Identifier: MP:0012020
Synonyms: abnormal nasal epithelium physiology
Parent terms: is a abnormal olfactory system physiology; is a abnormal respiratory epithelium physiology
Child terms with annotated genes: abnormal olfactory sensory neuron physiology (2)
